Gene set: Mouse 119 Pvalb Vipr2
Species: Mus musculus
Database: Enrichr library Allen Brain Atlas 10x scRNA 2021
Set type: marker genes of a cell type
Resource: https://portal.brain-map.org/

Up-regulated or higher (41):
- Rims4 (regulating synaptic membrane exocytosis 4)
- Gpr176 (G protein-coupled receptor 176)
- Lancl1 (LanC (bacterial lantibiotic synthetase component C)-like 1)
- Tox3 (TOX high mobility group box family member 3)
- Itsn1 (intersectin 1 (SH3 domain protein 1A))
- Thsd7a (thrombospondin, type I, domain containing 7A)
- Grk3 (G protein-coupled receptor kinase 3)
- Pthlh (parathyroid hormone-like peptide)
- Fgf9 (fibroblast growth factor 9)
- Plcxd3 (phosphatidylinositol-specific phospholipase C, X domain containing 3)
- Tmem229b (transmembrane protein 229B)
- Cerk (ceramide kinase)
- Cygb (cytoglobin)
- Ccdc136 (coiled-coil domain containing 136)
- Mxra7 (matrix-remodelling associated 7)
- Mrps11 (mitochondrial ribosomal protein S11)
- Ahr (aryl-hydrocarbon receptor)
- Mtss2 (MTSS I-BAR domain containing 2)
- Ddit3 (DNA-damage inducible transcript 3)
- Laptm4b (lysosomal-associated protein transmembrane 4B)
- Ttc39b (tetratricopeptide repeat domain 39B)
- Nacc2 (nucleus accumbens associated 2, BEN and BTB (POZ) domain containing)
- Ndufa11 (NADH:ubiquinone oxidoreductase subunit A11)
- Trps1 (transcriptional repressor GATA binding 1)
- Ldhb (lactate dehydrogenase B)
- Nek7 (NIMA (never in mitosis gene a)-related expressed kinase 7)
- Ints6l (integrator complex subunit 6 like)
- Sirt3 (sirtuin 3)
- Phlda1 (pleckstrin homology like domain, family A, member 1)
- Csdc2 (cold shock domain containing C2, RNA binding)
- Glul (glutamate-ammonia ligase)
- Yes1 (YES proto-oncogene 1, Src family tyrosine kinase)
- Uqcrb (ubiquinol-cytochrome c reductase binding protein)
- Arhgap18 (Rho GTPase activating protein 18)
- Crtac1 (cartilage acidic protein 1)
- Mrpl12 (mitochondrial ribosomal protein L12)
- Cntnap5b (contactin associated protein-like 5B)
- Ndufa12 (NADH:ubiquinone oxidoreductase subunit A12)
- Ank1 (ankyrin 1, erythroid)
- Ro60 (Ro60, Y RNA binding protein)
- Gm13629 (predicted gene 13629)

Down-regulated or lower (63):
- 1700025G04Rik (RIKEN cDNA 1700025G04 gene)
- A230006K03Rik (RIKEN cDNA A230006K03 gene)
- A830018L16Rik (RIKEN cDNA A830018L16 gene)
- Akt3 (Akt serine/threonine kinase 3)
- Aplp1 (amyloid beta precursor like protein 1)
- Arpp21 (cyclic AMP-regulated phosphoprotein, 21)
- Asic2 (acid-sensing ion channel 2)
- B230209E15Rik (RIKEN cDNA B230209E15 gene)
- Bcl11a (BCL11 transcription factor A)
- Brinp1 (bone morphogenic protein/retinoic acid inducible neural specific 1)
- Cacna1c (calcium channel, voltage-dependent, L type, alpha 1C subunit)
- Cacna2d1 (calcium channel, voltage-dependent, alpha2/delta subunit 1)
- Caln1 (calneuron 1)
- Camkv (CaM kinase-like vesicle-associated)
- Cdk14 (cyclin dependent kinase 14)
- Cdr1os (cerebellar degeneration related antigen 1, opposite strand)
- Celf5 (CUGBP, Elav-like family member 5)
- Chd3 (chromodomain helicase DNA binding protein 3)
- Chl1 (cell adhesion molecule L1-like)
- Ctxn1 (cortexin 1)
- Dync1i1 (dynein cytoplasmic 1 intermediate chain 1)
- Dynll1 (dynein light chain LC8-type 1)
- Eid1 (EP300 interacting inhibitor of differentiation 1)
- Etl4 (enhancer trap locus 4)
- Farp1 (FERM, ARH/RhoGEF and pleckstrin domain protein 1)
- Frmpd4 (FERM and PDZ domain containing 4)
- Frrs1l (ferric-chelate reductase 1 like)
- Fry (FRY microtubule binding protein)
- Gabrb1 (gamma-aminobutyric acid type A receptor subunit beta 1)
- Gng2 (guanine nucleotide binding protein (G protein), gamma 2)
- Grin2a (glutamate receptor, ionotropic, NMDA2A (epsilon 1))
- Grm7 (glutamate receptor, metabotropic 7)
- Hecw1 (HECT, C2 and WW domain containing E3 ubiquitin protein ligase 1)
- Kcnip4 (Kv channel interacting protein 4)
- Kctd16 (potassium channel tetramerisation domain containing 16)
- Klf7 (Kruppel-like transcription factor 7 (ubiquitous))
- Lgi1 (leucine-rich repeat LGI family, member 1)
- Lingo2 (leucine rich repeat and Ig domain containing 2)
- Lrfn5 (leucine rich repeat and fibronectin type III domain containing 5)
- Lrrc7 (leucine rich repeat containing 7)
- Marcks (myristoylated alanine rich protein kinase C substrate)
- Mmp16 (matrix metallopeptidase 16)
- Ncoa7 (nuclear receptor coactivator 7)
- Nfix (nuclear factor I/X)
- Pak3 (p21 (RAC1) activated kinase 3)
- Pbx1 (pre B cell leukemia homeobox 1)
- Pgm2l1 (phosphoglucomutase 2-like 1)
- Plekha5 (pleckstrin homology domain containing A5)
- Plxna2 (plexin A2)
- Pnma8b (PNMA family member 8B)
- Prickle1 (prickle planar cell polarity protein 1)
- Rasgrf1 (RAS protein-specific guanine nucleotide-releasing factor 1)
- Rbfox3 (RNA binding protein, fox-1 homolog (C. elegans) 3)
- Rpp25 (ribonuclease P/MRP 25 subunit)
- Ryr2 (ryanodine receptor 2, cardiac)
- Sh3bgrl3 (SH3 domain binding glutamic acid-rich protein-like 3)
- Smim48 (small integral membrane protein 48)
- Spag5 (sperm associated antigen 5)
- Stxbp5l (syntaxin binding protein 5-like)
- Syt16 (synaptotagmin XVI)
- Tmem132b (transmembrane protein 132B)
- Tmsb10b (thymosin beta 10b)
- Wasf1 (WASP family, member 1)
